# thermotaxis

Organism: Mus musculus
Source: Gene Ontology annotations
Aspect: biological process
Evidence codes: IGI genetic interaction

The directed movement of a motile cell or organism in response to a temperature gradient. Movement may be towards either a higher or lower temperature.

Genes annotated directly (2):
- Opn4 (opsin 4 (melanopsin)): acts upstream of or within, IGI with Rho (occurs in flagellated sperm cell) PMID:31924821
- Rho (rhodopsin): acts upstream of or within, IGI with Opn4 (occurs in flagellated sperm cell) PMID:31924821

Identifier: GO:0043052
Synonyms: taxis in response to temperature stimulus
Parent terms: is a response to temperature stimulus; is a taxis
